Dysmorphic facies
Homo sapiens, DisGeNET, all sources

UMLS: C0424503
Class: Finding

Score 0.3 or more (3):
SKIC3, SOX4, GLIS3

Score 0.1 to 0.3 (268):
ADSL, AHCY, ARL3, ASPH, ATP6V1B2, ATRX, KIF1A, BBS2, BMPR1A, CD28, CDC42, CDK8, CHRNA1, CHRNA7, CHRND, CHRNG, COL11A1, COX7B, CSTB, CTLA4, CTNNB1, DDC, DDX3X, DHPS, DPYS,
SLC26A2, DYRK1A, CELSR2, ERF, ETFA, ETFB, ETFDH, FBN1, FGFR2, FLG, FLNA, FLT4, FRA16E, MTOR, FUT8, GCDH, GHR, GPC1, GRIK2, GRIN2A, GRIN2B, HCCS, HCFC1, HIVEP2, HNMT,
HSD17B4, NDST1, IGF1, INSR, JAK3, KCNC3, KCNH1, KRAS, L1CAM, AFF3, LAMB2, MANBA, MECP2, MEFV, MGAT2, CIITA, KMT2A, MMP2, MMP14, ALDH6A1, MYH9, NAGLU, NDP, PAH, PAX6,
PDE6D, PEPD, PEX6, PGM3, PIGC, PITX2, EXOSC9, POLE, PPP2R1A, PRKAR1A, PSPH, PTEN, PTPN11, PEX5, ALDH18A1, RAC1, RAF1, RALA, RFX5, RFXAP, RIT1, RPL10, RPS17, CLIP1, SARS1,
SET, ST3GAL3, SKIC2, SLC6A8, SMARCA2, SOX11, SSR4, SYT1, TAF6, TALDO1, TBX15, TGFB1, NKX2-1, TNFRSF1B, TRPS1, TTPA, SLC35A2, VEGFC, EZR, ZIC2, TUSC3, KAT6A, NUP214, COLQ, CUL4B,
PRSS12, RFXANK, DCHS1, CRADD, MPDZ, DPM2, CACNA1G, BRSK2, CTDP1, RAB11B, AIMP1, TRIP12, EFTUD2, PLAA, NRXN1, COG1, MED23, TECR, PUM1, TMEM94, GINS1, MED12, SLC12A6, BCAP31, STUB1,
WARS2, ZBTB18, TBR1, KDM5B, ZMYND11, CPLX1, MAN1B1, B4GALT7, DHX30, MAST1, TNIK, POGZ, RHOBTB2, EXOC6B, BICD2, SATB2, WASHC4, KAT6B, FRRS1L, KIF4A, NIPBL, RTTN, C2CD3, CNTNAP2, AUTS2,
ZBTB20, PHGDH, HIBCH, SLC17A5, DCPS, ANKRD11, HOOK2, GMPPB, SLC45A1, KCNK4, TPRKB, MRPS16, CRBN, PCDH12, KCNK9, RSRC1, TDP2, KLF13, OTUD6B, WWOX, PRMT7, NDUFB11, GTPBP2, CC2D1A, QRICH1,
NSUN2, PHIP, LINS1, TASP1, CHD7, PACS1, IFT122, ERMARD, HDAC8, ASH1L, KMT2E, SMG9, FMN2, FAM20C, FERRY3, GJC2, ARID1B, HECW2, WDR19, KMT2C, HPSE2, MRPS14, FIGNL1, ALG12, MBOAT7,
THOC6, FAT4, SRD5A3, SNIP1, FBXO31, EHMT1, ZC3H14, PGAP1, EDC3, NAA15, ASXL3, LMAN2L, MED25, LAS1L, TRAPPC9, ITCH, TRAF7, POLR3GL, RNF135, TMEM87B, RSPRY1, TMEM67, MTRFR, COG7, CHST14,
ARL14EP, MTFMT, EARS2, METTL23, WDR81, DIS3L2, DNAJC19, DNAJC21, TSLIG3C, B3GALNT2, RNF168, ARID2, EBF3, TSEN54, KANSL1, CCDST, KIF7, ALG11
